forebrain neuron differentiation
Danio rerio, ZFIN single-gene phenotypes, by affected structure or process

The process in which a relatively unspecialized cell acquires specialized features of a neuron that will reside in the forebrain.

Identifier: GO:0021879
Parent terms: is a central nervous system neuron differentiation; part of forebrain generation of neurons
Child terms with annotated genes: forebrain neuron development (8)
Aspect: biological process

Genes whose perturbation gives this phenotype (3):
- emx3 (empty spiracles homeobox 3): (disrupted) WT + MO2-emx3 + MO3-emx3 + MO4-tp53 ZDB-PUB-090807-11
- pcdh10b (protocadherin 10b): (decreased process quality) WT + MO1-pcdh10b ZDB-PUB-120105-73; (decreased process quality) sb3Tg; zf255Tg + MO1-pcdh10b ZDB-PUB-120105-73
- wnt8b (wingless-type MMTV integration site family, member 8b): (disrupted) WT + MO2-wnt8b ZDB-PUB-061020-59

Further genes annotated to more specific terms (8):
- auts2a (activator of transcription and developmental regulator AUTS2 a)
- cars2 (cysteinyl-tRNA synthetase 2, mitochondrial)
- dld (deltaD)
- igsf10 (immunoglobulin superfamily, member 10)
- lef1 (lymphoid enhancer binding factor 1)
- lgr4 (leucine rich repeat containing G protein-coupled receptor 4)
- nr4a2a (nuclear receptor subfamily 4, group A, member 2a)
- nr4a2b (nuclear receptor subfamily 4, group A, member 2b)
